Organism: Homo sapiens
Source: Harmonizome dataset COMPARTMENTS Text-mining Protein Localization Evidence Scores
Set type: cellular component
Association: protein-cellular component associations from automated text-mining of biomedical literature
Measurement: association by text-mining

Genes (27):
FMN1, SFTPA1, MOB2, RAB40AL, LIN9, KLHL2, SFTPA2, CDC42, SHD, MAST4, CLIP1, STK38, SIRT7, SIRT4, SIRT5, EXOC3, CLPP, SIRT6, SIRT1, DYRK1A, ARHGAP1, SIRT2, IMMT, SIRT3, MYL12A,
TPM1, PTPA

Gene set: polarisome
Protein complex that plays a role in determining cell polarity by directing the localized assembly of actin filaments at polarization sites; in Saccharomyces the polarisome includes Bni1p, Spa2p, Pea2p, and Bud6p. (Gene Ontology, GO_0000133)
